TOMM22
Homo sapiens, miEAA, miRTarBase mature

microRNAs (10):
hsa-miR-3938, hsa-miR-4743-3p, hsa-miR-296-3p, hsa-miR-6888-3p, hsa-miR-4778-5p, hsa-miR-6731-3p, hsa-miR-24-3p, hsa-miR-6887-3p, hsa-miR-2355-5p, hsa-miR-99a-5p
